Downregulated in poor outcome Triple Negative Breast Cancers (TNBC)
Homo sapiens, Enrichr library Enrichr Users Contributed Lists 2020

Set type: gene lists contributed by users
Resource: https://maayanlab.cloud/Enrichr

Genes (204):
ALOX5AP, LCP2, FOXO1, RHOH, S100A7P3, CEP72, TRAF3IP3, IFT27, KLHDC7B, AKAP13, MUC20, PLIN1, SIGLECL1, PIK3CD, GBP2, P2RY13, APOBEC3D, CELF2, IGHA1, PPP1R10, XAF1, ROBO4, CD3E, SLC1A3, GIMAP8,
CBR3, PDE4A, MAP1B, NFKBIZ, S100A7, RCAN2, OSMR, CXCL12, CYP1B1, SSPN, ARNT, RAI14, LRRFIP1, PALMD, ANKFY1, SIGLEC24P, SLC28A3, NCF4, EPSTI1, RNF213, TEP1, SMARCA1, S100A7A, GABPB2, MTHFD1L,
GBP5, TBX5, TEAD1, MBNL1, GABBR1, LCP1, C3, SP140, MYO1F, GNAI2, HLA-DOB, PRDM1, POGZ, APOBEC3G, RASSF4, HEG1, PCDHGA4, PIAS3, C1QC, NFIA, ABI3, SP140L, B2M, GLA, SRPX2,
SYT12, UBD, APOBEC3B, APC, ANKRD44, SYK, RBM5, SAMD8, DKK3, KRT17, PMEPA1, LSP1, CD2, UBE3A, TSC22D3, KRT5, ASH2L, GFRA1, RAD50, LGMN, JAK1, MREG, TBC1D9B, PDE4DIP, FERMT2,
SFRP4, DENND4C, HLA-DRA, FGF1, HOXD4, SRCIN1, PARP14, SLC20A1, C1S, ASXL2, PRRX1, NKD2, GZMB, KLRK1, ANKHD1-EIF4EBP3, TC2N, MOXD1, DCN, NR3C1, DYNLT3, CSF2RB, CD74, PRKAR2A, IGHA2, NGLY1,
KLRC2, GZMH, PTPRJ, RUNX1, KLHL6, CCDC6, POPDC1, SNX20, NLRC5, TRIO, DUSP5, ADAMTS2, SSH2, SLAMF8, MR1, BLMH, KHDRBS1, PAK3, ACVRL1, HYAL2, F13A1, APOBEC3F, SMURF1, APOBEC3H, ANKRD10,
SYNPO2, KLRC4, IGKV4-1, PSPC1, COL8A1, COL6A1, TOLLIP, PTPRC, NHS, LRRC28, USP38, COL5A1, COL13A1, LGI2, OVCA2, DSG3, SLAMF7, PFKFB3, SIGLEC1, MRPS25, OXA1L, SNCAIP, CXCL13, PWWP2A, KIF18B,
SNPH, GAS7, ALDH3A2, PHLDB2, NFE2, MAF, SERPING1, MEG3, EXT1, CIITA, ANKHD1, KLRC4-KLRK1, COL1A1, SPOCK2, RBM27, NEK3, GBP1, GBP3, HPS1, SGPP1, CFLAR, A2M, PTPN22, SEMA3C, CCND2,
DCLK1, NAIP, MIAT, NPM1
